# immune dysregulation, neurodevelopmental defects, and colitis

Organism: Homo sapiens
Source: Rat Genome Database disease ontology annotations
Evidence codes: IAGP association of genotype and phenotype

A physical disorder characterized by eye and brain abnormalities, inflammatory bowel disease, immune dysregulation, and other developmental issues that has material basis in homozygous or compound heterozygous mutation in the ITGAV gene on chromosome 2q32.

Genes annotated directly (1):
- ITGAV (integrin subunit alpha V): IAGP from ClinVar; IAGP from OMIM; IAGP from ClinVar PMID:25741868

Identifier: DOID:0070720
Synonyms: IDNDC
Parent terms: is a autosomal recessive disease; is a physical disorder
